perforant pathway to dendrate granule cell synapse
Gallus gallus, Gene Ontology annotations

A neuron to neuron synapse of a pyramidal neuron in the entorhinal cortex onto a granule cell in the dentate gyrus of the hippocampus.

Identifier: GO:0140240
Synonyms: perforant pathway to DG granule cell synapse
Parent terms: is a synapse
Aspect: cellular component
Evidence codes: IEA electronic annotation

Genes annotated directly (1):
- ZDHHC17 (zinc finger DHHC-type containing 17): is active in, IEA
